RNA binding (GO:0003723)
Caenorhabditis elegans, WormEnrichr library GO Molecular Function GeneRIF Predicted zscore

Set type: genes predicted for the term from their co-expression with genes already linked to it

Genes (200):
acs-13 ama-1 ani-1 ani-2 apc-17 apr-1 athp-1 athp-2 attf-3 atx-2 B0511.12 bath-40 bltp-2 bris-1 C01F1.6 C27C12.3 C27D9.1 C32D5.10 C50B6.3 C50E3.5 C50F2.2 cbd-1 cdc-48.1 ced-3 cgh-1
clk-2 cnk-1 cpg-1 crml-1 cyld-1 D1044.6 dagl-2 dcap-2 deps-1 dhhc-8 dna-2 dnj-5 dock-11 dog-1 egg-3 egg-6 ekl-6 emb-5 F13B12.6 F19B10.5 F23D12.2 F23H11.2 F26G1.1 F31F6.1 F31F6.2
F31F6.3 F41H10.3 F45F2.10 F55A11.7 F56C9.10 F56C9.3 fsn-1 fzr-1 gei-6 gex-3 gla-3 gld-3 gld-4 glp-1 gls-1 gon-14 gsox-1 gtbp-1 hcp-1 hda-1 him-1 hmp-2 hrde-1 hrpu-1 hsr-9
icp-1 ifet-1 ima-2 ima-3 imb-3 ing-3 inpp-4B ints-2 isw-1 K09E3.7 K12D12.5 kin-4 klp-19 lag-1 larp-5 lat-1 let-711 lex-1 lin-13 lin-36 lin-45 lotr-1 M01B12.4 M04F3.5 M106.2
maco-1 mask-1 mcm-2 meg-1 meg-2 mel-28 mes-1 mex-1 mex-5 mex-6 mip-2 mrck-1 mre-11 mrp-4 mrp-7 mtm-10 nefr-1 nhl-2 nos-3 npp-10 npp-12 npp-14 npp-3 npp-7 npp-8
npp-9 ntl-2.2 num-1 oma-2 oops-1 orc-1 par-3 pgap-1 picc-1 pis-1 plk-1 pole-1 ppm-1.D pqn-20 pqn-59 ptr-2 puf-10 puf-11 puf-3 puf-5 puf-6 puf-7 pup-2 R06C7.2 R119.1
reps-1 rmh-1 rnp-8 rsa-2 samp-1 sel-5 smc-4 smc-6 snrp-200 spn-4 spr-5 sqv-5 srgp-1 sumv-1 sup-17 sur-2 T07C4.3 T11G6.5 T19B4.5 taf-6.2 tlk-1 tmem-131 top-2 trcs-2 tsct-2
ttc-17 uba-1 ulp-2 unc-40 unc-71 usip-1 vab-1 vps-15 W04A8.6 wago-1 wdr-5.3 wee-1.3 wnk-1 wve-1 xnd-1 xpo-1 Y41D4B.4 Y48G1C.8 Y50D7A.8 Y56A3A.16 Y57A10A.31 zif-1 ZK524.4 ZK688.5 zyg-9
